Organism: Homo sapiens
Source: miEAA, NPInter precursor

microRNAs (3):
- hsa-mir-122
- hsa-mir-222
- hsa-mir-421

microRNA set: PPRC1
